MotifMap Predicted Transcription Factor Targets
Organism: Homo sapiens
Source: Harmonizome
Target genes of transcription factors predicted using known transcription factor binding site motifs

POU6F1: MIR346
  POU class 6 homeobox 1.  (NCBI Entrez Gene Database, 5463)
NKX6.1: UPP2
  NK6 homeobox 1. In the pancreas, NKX6.1 is required for the development of beta cells and is a potent bifunctional transcription regulator that binds to AT-rich sequences within the promoter region of target genes Iype et al. (2004) [PubMed 15056733].[supplied by OMIM, Mar 2008] (NCBI Entrez Gene Database, 4825)
HMG IY: DRGX, LOC152225, LRRC4C, NAV2-AS5
HOXC-8: IRF2BPL
CDP: EBF3, PSMD11
  A pyrimidine ribonucleoside 5'-diphosphate having cytosine as the nucleobase. (Chemical Entities of Biological Interest Ontology, CHEBI_17239)
RXRA::VDR: CHD6, RNF5
Tst-1: MAGI2
PPARgamma:RXRalpha, PPARgamma: GREB1
Evx-1: ABCC5-AS1, FEZF1, SOX2-OT
  even-skipped homeobox 1. This gene encodes a member of the even-skipped homeobox family characterized by the presence of a homeodomain closely related to the Drosophila even-skipped (eve) segmentation gene of the pair-rule class. The encoded protein may play an important role as a transcriptional repressor during embryogenesis. [provided by RefSeq, Jul 2008] (NCBI Entrez Gene Database, 2128)
FXR/RXR-alpha: FABP6, NDRG2, CAVIN3
Cdx-1: PHYHIPL
PREP1: ADAMTS14
  PBX/knotted 1 homeobox 1.  (NCBI Entrez Gene Database, 5316)
Freac-2: LRRC8D
  forkhead box F2. FOXF2 encodes forkhead box F2, one of many human homologues of the Drosophila melanogaster transcription factor forkhead. FOXF2 is expressed in lung and placenta, and has been shown to transcriptionally activate several lung-specific genes. [provided by RefSeq, Jul 2008] (NCBI Entrez Gene Database, 2295)
Pit-1: IRX6, THTPA
En-2: COL1A2, RAI2
Dlx-2: FEZF1, SIX3, SOX21
TCF11: TMED9
  nuclear factor, erythroid 2-like 1. This gene encodes a protein that is involved in globin gene expression in erythrocytes. Confusion has occurred in bibliographic databases due to the shared symbol of NRF1 for this gene, NFE2L1, and for "nuclear respiratory factor 1" which has an official symbol of NRF1. [provided by RefSeq, Jul 2008] (NCBI Entrez Gene Database, 4779)
LEF1, TCF1: CELF6
ATF2:c-Jun: CREM, CTNNA1, FOXP2, NUBPL, SST
Cart-1: KHDRBS2
Barx1: SGIP1
  BARX homeobox 1. This gene encodes a member of the Bar subclass of homeobox transcription factors. Studies of the mouse and chick homolog suggest the encoded protein may play a role in developing teeth and craniofacial mesenchyme of neural crest origin. The protein may also be associated with differentiation of stomach epithelia. [provided by RefSeq, Jul 2008] (NCBI Entrez Gene Database, 56033)
Vax-2: ATP6V1B1, COL1A2, IKZF1, NCAM1, PRSS56, TLE4
Nkx5-1: HOXD1, LOC654841, MAPKAP1
  H6 family homeobox 3.  (NCBI Entrez Gene Database, 340784)
GCM: SAMD4A
MRG2: PLCL2
Msx-1: IRX6
TATA: NEFH
STAT3:STAT3: ARHGAP36, FOS, ZBTB44
CP2/LBP-1c/LSF: GRHL3, IGF1R, KCND1, PIM1, SYT17
Hand1:E47: KIAA0087
